GO term: glutamyl-tRNA aminoacylation
Species: Schizosaccharomyces pombe
Database: Gene Ontology annotations
Description: The process of coupling glutamate to glutamyl-tRNA, catalyzed by glutamyl-tRNA synthetase. The glutamyl-tRNA synthetase is a class-I synthetase. The activated amino acid is transferred to the 2'-OH group of a glutamic acid-accetping tRNA. The 2'-O-aminoacyl-tRNA will ultimately migrate to the 3' position via transesterification.
Identifier: GO:0006424
Parent terms: is a tRNA aminoacylation for protein translation
Aspect: biological process
Evidence codes: IBA biological aspect of ancestor; IEA electronic annotation

Genes annotated directly (2):
- gus1 (glutamate-tRNA ligase): involved in, IEA; IBA
- mse1 (glutamyl--tRNA (Glu) ligase Mse1): involved in, IEA; IBA
